Organism: Mus musculus
Source: CellMarker 2.0
Tissue: Kidney
Condition: normal

Marker genes (14):
- Acsm2 (acyl-CoA synthetase medium-chain family member 2): experiment (PMID 34279220)
- Akr1c21 (aldo-keto reductase family 1, member C21): experiment (PMID 33859189)
- Glyat (glycine-N-acyltransferase): experiment (PMID 32487174)
- Hnf4a (hepatic nuclear factor 4, alpha): experiment (PMID 34279220)
- Kap (kidney androgen regulated protein): experiment (PMID 32487174, 34983833)
- Lrp2 (low density lipoprotein receptor-related protein 2): experiment (PMID 31689386, 34279220, 35230973)
- LTL: experiment (PMID 31776328)
- Napsa (napsin A aspartic peptidase): experiment (PMID 34983833)
- Nat8 (N-acetyltransferase 8 (GCN5-related)): experiment (PMID 31015462)
- Slc27a2 (solute carrier family 27 (fatty acid transporter), member 2): experiment (PMID 34983833)
- Slc34a1 (solute carrier family 34 (sodium phosphate), member 1): experiment (PMID 34279220)
- Slc47a1 (solute carrier family 47, member 1): experiment (PMID 31015462)
- Spp2 (secreted phosphoprotein 2): experiment (PMID 31689386)
- Xylb (xylulokinase homolog (H. influenzae)): experiment (PMID 31015462)

Cell type: Proximal tubular cell, Kidney
Cell Ontology: CL:1000839
Papers: Sex-specific and pleiotropic effects underlying kidney function identified from GWAS meta-analysis. Nature communications 2019 (PMID 31015462) | Single-Cell Profiling Reveals Sex, Lineage, and Regional Diversity in the Mouse Kidney. Developmental cell 2019 (PMID 31689386) | Graft immaturity and safety concerns in transplanted human kidney organoids. Experimental & molecular medicine 2019 (PMID 31776328) | Systematic assessment of tissue dissociation and storage biases in single-cell and single-nucleus RNA-seq workflows. Genome biology 2020 (PMID 32487174) | Single-Cell Profiling of AKI in a Murine Model Reveals Novel Transcriptional Signatures, Profibrotic Phenotype, and Epithelial-to-Stromal Crosstalk. Journal of the American Society of Nephrology : JASN 2020 (PMID 33115917) | Single cell regulatory landscape of the mouse kidney highlights cellular differentiation programs and disease targets. Nature communications 2021 (PMID 33859189) | Ferroptotic stress promotes the accumulation of pro-inflammatory proximal tubular cells in maladaptive renal repair. eLife 2021 (PMID 34279220) | Vitamin C Deficiency Causes Cell Type-Specific Epigenetic Reprogramming and Acute Tubular Necrosis in a Mouse Model. Journal of the American Society of Nephrology : JASN 2022 (PMID 34983833)
